chromosome, subtelomeric region
Candida parapsilosis CDC317, Gene Ontology annotations

A region of the chromosome, adjacent to the telomere (on the centromeric side) that contains repetitive DNA and sometimes genes. This region is usually heterochromatin.

Identifier: GO:0099115
Synonyms: subtelomere
Parent terms: is a chromosome, telomeric region
Aspect: cellular component
Evidence codes: IEA electronic annotation

Genes annotated directly: located in, IEA (13):
- CAS1 (ATP-dependent DNA helicase)
- CPAR2_600670 (uncharacterized protein)
- CPAR2_803900 (uncharacterized protein)
- CPAR2_805690 (polynucleotide 5'-hydroxyl-kinase)
- ESC4 (Esc4p)
- HDA1 (histone deacetylase)
- HHT2 (histone)
- HHT21 (Hht21p)
- HST2 (histone deacetylase)
- HST3 (NAD-dependent histone deacetylase)
- HTA2 (histone H2A)
- MCD1 (kleisin alpha)
- PDS5 (Pds5p)
